UGA suppression
Schizosaccharomyces pombe, PomBase single-locus phenotype annotations

A translation phenotype in which a tRNA pairs with mRNA at the stop codon UGA, and incorporates an amino acid residue into the nascent polypeptide.

Identifier: FYPO:0003911
Synonyms: opal suppression; opal suppressor; UGA suppressor
Parent terms: is a abnormal translation

Genes whose perturbation gives this phenotype (3):
- sup3 (tRNA-Ser): sup3-G35T (nucleotide_mutation, Not assayed or wild type, Other) PMID:6818425
- sup35 (eRF3-like class 2 translation release factor sup35): sup35-F592S (amino_acid_mutation, Not assayed or wild type, cell growth assay) PMID:25519804
- sup9 (tRNA-Ser): sup9-UGA (nucleotide_mutation, Not assayed or wild type, cell growth assay) PMID:25519804
